hepatocellular carcinoma (part 4 of 4)
Rattus norvegicus, Rat Genome Database disease ontology annotations

A liver carcinoma that has material basis in undifferentiated hepatocytes and located in the liver.

Identifier: DOID:684
Synonyms: adult liver cancer; adult liver cancers; HCC; hepatocellular cancer; hepatocellular cancers; hepatocellular carcinomas
Parent terms: is a adenocarcinoma; is a liver carcinoma
Child terms with annotated genes: childhood hepatocellular carcinoma (1); Ruijs-Aalfs syndrome (1); fibrolamellar carcinoma (4); hepatocellular clear cell carcinoma (5); aflatoxins-related hepatocellular carcinoma (2); Hepatoblastoma Caused By Somatic Mutation (2)
Evidence codes: IAGP association of genotype and phenotype; IDA direct assay; IEP expression pattern; IGI genetic interaction; IMP mutant phenotype; ISO sequence orthology; ISS sequence or structural similarity

Genes annotated directly: ISO from ClinVar, continued:
C2cd2 C2cd4a C2h1orf54 C2h4orf33 C2h5orf34 C3h20orf96 C3h9orf78 C4a C4b C4bpa C4bpb C4h2orf42 C4h2orf81 C5 C5h1orf159 C5h1orf210 C5h1orf87 C7 C7h12orf75 C7h8orf33 C8b C8g C8h15orf61 C9orf72 Ca1
Ca11 Ca13 Ca14 Ca5a Cables1 Cables2 Cactin Cacybp Cadm3 Cadm4 Cadps Camk1d Camk1g Camk2b Camk2d Camk2g Camkk2 Camsap1 Camsap2 Camta1 Cand2 Cant1 Canx Capg Capn11
Capn12 Capn13 Capn2 Capn9 Caprin1 Caprin2 Capsl Capza1 Capzb Card19 Carf Cars1 Cars2 Cask Casp4 Casp7 Cass4 Casz1 Catsper3 Catsper4 Catsperb Catspere Catsperq Cav2 Cbfa2t2
Cblc Cbr4 Cc2d1a Cc2d1b Ccdc112 Ccdc125 Ccdc136 Ccdc137 Ccdc14 Ccdc141 Ccdc146 Ccdc148 Ccdc149 Ccdc150 Ccdc152 Ccdc158 Ccdc159 Ccdc163 Ccdc17 Ccdc18 Ccdc191 Ccdc28a Ccdc28b Ccdc30 Ccdc32
Ccdc34 Ccdc40 Ccdc57 Ccdc59 Ccdc66 Ccdc69 Ccdc73 Ccdc78 Ccdc81 Ccdc82 Ccdc88a Ccdc88b Ccdc90b Ccdc93 Ccdc9b Cchcr1 Ccnb3 Ccnd3 Ccnh Ccnl1 Ccr2 Ccs Ccser1 Ccser2 Cct3
Cct5 Cct6a Cct7 Ccz1 Cd109 Cd177 Cd209d Cd33 Cd38 Cd3e Cd4 Cd48 Cd55 Cd74 Cd99 Cd99l2 Cdc123 Cdc14b Cdc27 Cdc37l1 Cdc42 Cdc42bpa Cdc42bpb Cdc5l Cdc7
Cdc73 Cdh26 Cdh4 Cdh5 Cdh8 Cdhr2 Cdhr5 Cdk11b Cdk17 Cdk18 Cdk5rap2 Cdk5rap3 Cdkl5 Cdkn2aip Cds2 Cdv3 Cdyl Cdyl2 Cecr2 Celf1 Celsr1 Celsr2 Cenatac Cenpc Cenph
Cenpi Cenpx Cep104 Cep112 Cep120 Cep170 Cep170b Cep192 Cep350 Cep41 Cep43 Cep57l1 Cep72 Cept1 Cercam Cers4 Cers5 Cers6 Cfap221 Cfap45 Cfap74 Cfb Cfdp1 Cfh Cfhr4
Cfi Cfl2 Cftr Cgnl1 Chadl Chchd5 Chchd7 Chd7 Chdh Chek2 Chfr Chic2 Chid1 Chka Chlsn Chmp2b Chmp5 Chp1 Chrd Chrdl2 Chrm3 Chst10 Chst11 Chtf18 Chuk
Cibar1 Ciita Cip2a Cisd1 Cish Cks2 Clasp1 Clasp2 Clasrp Clcn5 Cldn15 Cldn19 Cldnd2 Clec4d Clec4f Clint1 Clip1 Clk1 Clk2 Clk4 Clns1a Clock Clpb Clptm1 Clpx
Clu Cluh Clvs1 Cmpk1 Cmtm4 Cmya5 Cnbp Cnep1r1 Cnih4 Cnn3 Cnnm4 Cnot10 Cnot12 Cnot3 Cnot8 Cnst Cntln Cntn3 Cntn5 Cntn6 Cntnap3 Cntrl Cntrob Coa8 Cobl
Cog3 Cog6 Col11a1 Col12a1 Col14a1 Col16a1 Col22a1 Col24a1 Col25a1 Col27a1 Col4a6 Col5a3 Col6a3 Col6a6 Colec12 Commd10 Commd7 Commd8 Cop1 Copa Copb1 Copg1 Cops7b Coq7 Coq8b
Coro1b Coro2b Cox20 Cox7a2 Cox7c Cpe Cpeb1 Cpeb4 Cped1 Cplane2 Cpne1 Cpne2 Cpne3 Cpne5 Cpq Cpsf1 Cpsf3 Cpsf4l Cpt1a Cptp Cpvl Cpz Crabp2 Cracd Cracr2a
Cradd Crb1 Crbn Crcp Crct1 Creb3l1 Creb3l3 Creb3l4 Crebbp Crebrf Creg1 Creld2 Crem Crls1 Crnkl1 Crocc Crtc2 Cry1 Cryaa Crybg2 Cryzl1 Csde1 Csf1 Csf2ra Csgalnact2
Csmd3 Csnk1d Csnk1g2 Cspp1 Csrnp3 Csrp2 Cst9l Cstf3 Ctcf Ctdsp1 Ctdspl Cthrc1 Ctnnal1 Ctnnbl1 Ctnnd2 Ctsa Ctsh Cttn Ctu2 Ctxn2 Cuedc1 Cul1 Cul2 Cul4b Cul5
Cul7 Cul9 Cwc22 Cwc25 Cwc27 Cwf19l1 Cxcl13 Cxcr2 Cxxc1 Cyb561a3 Cyb5r1 Cyb5r3 Cyc1 Cyfip1 Cyfip2 Cyp20a1 Cyp21a1 Cyp2a1 Cyp2a3 Cyp2c11 Cyp2d4 Cyp2f4 Cyp3a2 Cyp4b1 Cyp4f1
Cyp4f6 Cyp4v3 Cyp7a1 Cyp7b1 Cyren Cyrib Cyth1 Cyth2 Cyth4 Cytip D2hgdh Daam1 Dab2 Dach2 Dagla Dao Dap Dap3 Dapk1 Dars1 Dazap1 Dbi Dbn1 Dbnl Dbp
Dcaf1 Dcaf12 Dcaf13 Dcaf4 Dcaf6 Dcaf8 Dcbld1 Dcbld2 Dcdc1-ps1 Dcdc2b Dchs1 Dck Dclre1a Dcp2 Dctn1 Dcun1d1 Dcxr Ddah2 Ddb1 Ddhd2 Ddi2 Ddrgk1 Ddx1 Ddx10 Ddx11
Ddx18 Ddx27 Ddx31 Ddx41 Ddx42 Ddx43 Ddx46 Ddx49 Ddx5 Ddx51 Ddx54 Ddx55 Ddx59 Ddx60 Deaf1 Decr1 Def6 Dele1 Dennd11 Dennd1a Dennd1b Dennd1c Dennd2c Dennd3 Dennd4b
Depdc7 Deptor Dera Derl1 Desi2 Det1 Deup1 Dffb Dgat1 Dgka Dgkb Dgkd Dgkh Dgkq Dgkz Dhdds Dhrs11 Dhrs7 Dhrs9 Dhrsx Dhtkd1 Dhx30 Dhx34 Dhx35 Dhx36
Dhx37 Dhx57 Dhx8 Dhx9 Dido1 Dimt1 Dipk1c Dipk2a Dis3l2 Dixdc1 Dkc1 Dlat Dlg5 Dmap1 Dmd Dmxl1 Dnaaf10 Dnaaf19 Dnaaf5 Dnah14 Dnah17 Dnah6 Dnah7 Dnah8 Dnaja1
Dnaja2 Dnajb11 Dnajb6 Dnajc10 Dnajc15 Dnajc19 Dnajc21 Dnajc24 Dnajc4 Dnase1l1 Dner Dnhd1 Dnm3 Dnmbp Doc2b Dock1 Dock10 Dock4 Dock5 Dock9 Donson Dop1b Dph5 Dph7 Dpp3
Dpp4 Dpp7 Dpy19l1 Dpy19l4 Dpy30 Drap1 Drc5 Drc8 Drg1 Drosha Dsp Dst Dstyk Dtna Dtx2 Dtx4 Duox1 Dusp10 Dusp19 Dusp2 Dusp22 Dusp5 Dvl1 Dync1h1 Dync1li2
Dync2h1 Dyrk1a Dyrk3 Dzip3 E2f5 E2f6 E4f1 Ebna1bp2 Echdc2 Ecpas Eda Edaradd Edem3 Edf1 Edil3 Eea1 Eef1a1 Eef1akmt1 Eef1d Eef2kmt Eeig1 Eeig2 Efcab3 Efcab5 Efcab7
Efcc1 Efhb Efl1 Efr3b Egfl7 Egln1 Ehbp1 Ehbp1l1 Ehd4 Ehmt1 Eif1 Eif1ax Eif1b Eif2a Eif2ak2 Eif2ak4 Eif2b3 Eif2b5 Eif2d Eif3a Eif3b Eif3c Eif3d Eif3e Eif3g
Eif3i Eif3j Eif3k Eif3m Eif4a2 Eif4b Eif4e2 Eif4e3 Eif4enif1 Eif4g1 Eif4g2 Eif4g3 Eif5 Eif5a Eif5b Elac2 Elf1 Elf5 Elfn1 Elk1 Ell2 Elmo1 Elmod2 Eloc Elovl5
Elovl7 Elp1 Elp2 Elp3 Elp5 Emb Emc2 Emc4 Eme1 Emid1 Emilin1 Emilin2 Eml3 Eml4 Eml6 Emp2 Emsy En2 Engase Enkd1 Eno3 Enosf1 Enox1 Enox2 Enpep
Enpp2 Enpp5 Enpp7 Ensa Entpd2 Entpd6 Entrep1 Eny2 Ep400 Epb41l2 Epb41l3 Epb41l4a Epb41l4b Epb41l5 Epc1 Epc2 Epg5 Epha2 Ephb3 Ephb4 Epm2a Epn1 Eprs1 Eps15l1 Epsti1
Erap1 Erbb2 Erbin Erc1 Ercc3 Ercc4 Ergic1 Eri1 Eri3 Ero1b Esam Esco2 Espn Esrp1 Esrrg Esyt2 Ethe1 Etnppl Etv3 Evc Ewsr1 Exoc1 Exoc2 Exoc3 Exoc5
Exoc7 Exosc10 Exosc5 Exosc7 Ext1 Ext2 Eya3 Ezr F13b F3 F5 F7 Faah Faap20 Fabp12 Fabp6 Fads2 Faf1 Faf2 Fam110b Fam114a1 Fam117a Fam120b Fam120c Fam124a
Fam131a Fam135a Fam13b Fam13c Fam151b Fam161b Fam162a Fam168a Fam177b Fam184a Fam193b Fam20c Fam227b Fam234a Fam3a Fam3b Fam72a Fam76b Fam91a1 Fance Fancm Farp1 Farsa Farsb Fastk
Fastkd1 Fastkd2 Fat4 Fbh1 Fbln2 Fbln5 Fbn2 Fbxl13 Fbxl17 Fbxl2 Fbxl20 Fbxl5 Fbxl6 Fbxo3 Fbxo31 Fbxo33 Fbxo41 Fbxo42 Fbxo43 Fbxo7 Fbxo9 Fbxw10 Fcamr Fcgbp Fcgr2a
Fcgrt Fcho2 Fcrl2 Fcrl6 Fcrla Fdxr Fech Fer Ferry3 Fez2 Fga Fgb Fgd3 Fgd6 Fgf1 Fggy Fgl1 Fh Fhad1 Fhip1b Fhip2a Fhip2b Filip1 Firrm Fkbp11
Fkbp5 Fkbpl Fktn Flad1 Flcn Fli1 Flnc Flot1 Flt3lg Fmn1 Fmnl2 Fmnl3 Fmo1 Fmo3 Fmo4 Fmr1 Fn3krp Fnbp1 Fnbp4 Fndc3a Fnta Folh1 Foxj3 Foxp4 Foxred2
Fra10ac1 Frem2 Frg1 Frk Frmd4a Frrs1 Frs3 Fry Fryl Frzb Fsaf1 Fsd1l Fsip1 Ftcd Fto Fubp3 Fundc2 Fus Fyb2 Fyttd1 Fzr1 G3bp1 Gaa Gabbr1 Gabpb2
Gabrg3 Gabrr3 Gadd45g Gak Galc Gale Galk1 Galnt15 Galnt2 Galntl6 Galp Galt Gan Ganc Gapvd1 Garem1 Gars1 Gart Gas2l1 Gask1a Gatad2a Gatad2b Gatb Gba1 Gbe1
Gbp3 Gbp7 Gca Gcat Gcc2 Gcfc2 Gcm1 Gcn1 Gcnt1 Gcsh Gdap1 Gdap2 Gemin5 Gemin8 Gen1 Get4 Gfm1 Gfpt2 Gfus Gga2 Ghdc Gipc1 Gipr Git2 Glb1
Glb1l Glce Gle1 Glg1 Gli4 Glmn Gltpd2 Glyat Glyatl3 Glyctk Gmpr2 Gna14 Gnai2 Gnat1 Gnb5 Gnl3 Gnpat Gnptab Golga2 Golga3 Golga4 Gon4l Gopc Gorab Gorasp1
Gorasp2 Gosr1 Gpaa1 Gpam Gpat2 Gpat3 Gpatch1 Gpatch11 Gpatch2 Gpatch3 Gpbp1 Gpbp1l1 Gpc6 Gpcpd1 Gpd1 Gphra Gpi Gpld1 Gpn1 Gpr107 Gpr162 Gps1 Gpsm1 Gpsm2 Gpt
Gpx7 Gramd1a Gramd1c Gramd4 Grb10 Grb14 Grhl1 Gria1 Gria3 Gria4 Grik3 Gripap1 Grk2 Grk4 Gsap Gsdmd Gse1 Gstm2 Gstm4 Gstm5 Gstt2 Gstz1 Gtf2b Gtf2f1 Gtf2f2
Gtf2h3 Gtf2h5 Gtf2ird2 Gtf3a Gtpbp10 Gucy1a1 Guf1 Guk1 Gzma H2az2 H2bc14 Haao Habp4 Hacl1 Hagh Haghl Hap1 Hapln3 Haus5 Haus6 Haus8 Hbp1 Hbs1l Hdac1 Hdac10
Hdac11 Hdac3 Hdac7 Hdac9 Hdgf Hdgfl2 Hdhd2 Hdhd5 Hdlbp Heatr1 Heatr3 Heatr5b Hectd1 Hectd3 Hectd4 Heg1 Helq Helz Helz2 Hemk1 Heph Herc2 Herc4 Herc6 Herpud2
Hexb Hexd Hgh1 Hhat Hhatl Hhla1 Hibadh Hint1 Hip1 Hip1r Hipk1 Hipk2 Hipk3 Hivep1 Hk3 Hlcs Hltf Hmbox1 Hmbs Hmcn1 Hmgcll1 Hmgxb3 Hmgxb4 Hnf4g Hnrnpdl
Hnrnpll Hnrnpu Hnrnpul1 Homer2 Hook1 Hp1bp3 Hpf1 Hpn Hps3 Hps5 Hpse2 Hpx Hrg Hs2st1 Hscb Hsd17b12 Hsd17b13 Hsd17b4 Hsd17b7 Hsf1 Hsp90ab1 Hsp90b1 Hspa12b Hspa14 Hspa4
Hspa4l Hspa8 Hspbap1 Hspg2 Hsph1 Htr7 Htra3 Htra4 Htt Hus1 Huwe1 Hvcn1 Hycc1 Hyou1 Iah1 Iars1 Ibtk Ice1 Ice2 Id2 Ide Idi1 Ido2 Ids Idua
Ifi27 Ifi30 Ifitm2 Ifnar1 Ift54 Ift57 Ift88 Igfbp3 Igfbp5 Igfbp7 Igflr1 Igsf10 Igsf21 Igsf8 Igsf9 Ik Ikbkb Ikzf2 Il11ra1 Il12rb2 Il13ra1 Il17rb Il17rc Il17re Il18rap
Il1r2 Il1rl2 Il27 Il27ra Il2ra Il3ra Il4r Il6r Il7 Ilf2 Ilkap Immp1l Imp4 Impa1 Impdh1 Impg1 Inava Inpp1 Inppl1 Insig1 Ints1 Ints11 Ints15 Ints3 Ints4
Ints6 Ints7 Ints8 Ints9 Ipo13 Ipo4 Ipo5 Ipo7 Ipo8 Ipo9 Ipp Iqce Iqsec1 Irag1 Irf1 Isg20l2 Isoc1 Isoc2a Itch Itfg1 Itga11 Itga9 Itgav Itgax Itgb2
Itgb3 Itgb3bp Itgb4 Itgb6 Itgb8 Itih1 Itih2 Itm2b Itm2c Itpk1 Itpkb Itpr2 Itpr3 Itprid2 Itpripl2 Itsn1 Itsn2 Ivns1abp Iws1 Jag2 Jak3 Jam2 Jcad Jmjd1c Jmy
Josd2 Jpt2 Jtb Kalrn Kank4 Kansl1 Kansl2 Kansl3 Kat14 Kat2a Kat6a Kat7 Kat8 Katnal1 Katnal2 Katnb1 Katnip Kazn Kbtbd4 Kcng3 Kcnh5 Kcnip3 Kcnk9 Kcnt2 Kctd1
Kctd18 Kctd20 Kctd3 Kctd5 Kctd9 Kdm2a Kdm4c Kdm5a Kdm5d Kdm6b Khdrbs1 Khdrbs3 Khk Khsrp Kiaa0040 Kiaa0586 Kiaa1191 Kiaa1328 Kiaa1614 Kidins220 Kif12 Kif13a Kif13b Kif21b Kif22
Kif26b Kif27 Kif2a Kif3b Kif5b Kif6 Kif9 Kifap3 Kifc2 Kifc3 Kin Kirrel1 Kit Klb Klf10 Klhdc1 Klhdc10 Klhdc8a Klhdc9 Klhl12 Klhl2 Klhl20 Klhl29 Klhl3 Klk1c10
Klk5 Klrc3 Kmt5b Kng1 Knl1 Kntc1 Kpna3 Kpna4 Kprp Krabd3 Krt14 Krt7 Krt8 Krt80 Krtcap3 Ksr1 Ktn1 Kyat3 Kynu L3hypdh L3mbtl4 Lactb Lactb2 Lama2 Lap3
Laptm4b Larp1 Larp1b Larp4 Lars1 Lat2 Lats1 Lax1 Lbr Lclat1 Lcmt1 Lcn8 Lcorl Lcp2 Lct Ldah Ldha Ldhb Ldhd Ldlrad4 Lemd2 Leo1 Lgals3bp Lgals5 Lgals8
Lgals9 Lgmn Lhx9 Lilrb4 Limch1 Lime1 Limk1 Limk2 Lims1 Lin54 Lingo2 Lipa Lipg Llgl1 Llgl2 Lmbr1 Lmbrd1 Lmbrd2 Lmcd1 Lmna Lmntd1 Lmntd2 Lmod1 Lmtk3 Lnpep
Lnpk Lnx2 LOC120103107 Lonp1 Loxl4 Lpcat1 Lpin3 Lpp Lrch3 Lrfn2 Lrfn3 Lrig1 Lrig2 Lrmda Lrp1 Lrp12 Lrp8 Lrrc28 Lrrc37a Lrrc3b Lrrc40 Lrrc41 Lrrc43 Lrrc45 Lrrc47
Lrrc66 Lrrc69 Lrrc71 Lrrc8b Lrrcc1 Lrrfip1 Lrrfip2 Lrsam1 Lrwd1 Lsg1 Lsm1 Lsm14a Lsm2 Lsm4 Lsm5 Lsm6 Lsmem2 Ltbp1 Ltbp2 Ltn1 Lto1 Ltv1 Ly96 Lyar Lyn
Lypd5 Lypd6b Lypla2 Lyplal1 Lyrm1 Lyset Lzic Lzts3 Macf1 Macroh2a2 Madcam1 Madd Maea Maf1 Mageb6 Magi1 Magi3 Magoh Magohb Maip1 Mak Malsu1 Mamdc4 Maml1 Maml3
Man1a1 Man1a2 Man2a1 Man2b1 Man2b2 Man2c1 Manbal Mansc1 Maob Map2 Map2k3 Map3k12 Map3k13 Map3k19 Map3k2 Map3k4 Map3k5 Map4k3 Map4k5 Map7d1 Mapda Mapk13 Mapk6 Mapk8ip3 Mapk9
Mapkapk2 Mapkapk5 Mapkbp1 Marchf6 Marf1 Mark3 Mast2 Mast3 Mastl Matn2 Mbnl1 Mboat2 Mbp Mcam Mcc Mccc1 Mcf2l Mcl1 Mcm3 Mcm5 Mcm6 Mcmdc2 Mcoln1 Mcoln2 Mctp2
Mdc1 Mdfic Mdh2 Mdm4 Me3 Meak7 Mecom Med10 Med12 Med13 Med16 Med25 Med28 Med4 Med8 Mef2d Megf6 Megf8 Meig1 Meioc Meltf Memo1 Mep1b Mepce Mesp2
Metap1 Mettl13 Mettl17 Mettl21a Mettl22 Mettl24 Mettl25 Mettl26 Mettl2a Mettl4 Mettl6 Mettl8 Mff Mfn1 Mfng Mfsd1 Mfsd11 Mgam Mgat4a Mgat4b Mgat5 Mgrn1 Mgst1 Mgst2 Mgst3
Mia3 Mib1 Mib2 Mical2 Micall2 Micu2 Micu3 Mideas Miga2 Miip Mindy1 Mindy3 Mipep Mis18bp1 Mix23 Mkln1 Mknk1 Mknk2 Mkrn2 Mks1 Mlec Mlf2 Mllt1 Mlst8 Mlx
Mlxip Mmadhc Mmel1 Mmp15 Mmut Mnd1 Mnmip1 Mnx1 Mob2 Mocos Mocs2 Mon2 Morf4l1 Morn1 Mospd2 Mov10 Mpg Mpi Mpnd Mpzl1 Mrc2 Mreg Mrgbp Mroh1 Mroh2b
Mroh6 Mroh8 Mrpl13 Mrpl14 Mrpl18 Mrpl19 Mrpl20 Mrpl21 Mrpl24 Mrpl3 Mrpl37 Mrpl4 Mrpl45 Mrpl49 Mrpl55 Mrpl58 Mrps10 Mrps12 Mrps15 Mrps22 Mrps27 Mrps31 Mrps33 Mrps5 Mrps9
Mrrf Mrtfa Mrto4 Ms4a13 Ms4a6a Ms4a7 Msantd2 Msc Msh2 Msh4 Msh6 Msi2 Mst1 Msto1 Mtarc2 Mtch2 Mtcl2 Mtcl3 Mterf3 Mtf2 Mtfr1 Mtg1 Mtg2 Mthfd1l Mthfd2l
Mtif2 Mtmr11 Mtrex Mtss1 Mtss2 Mtx1 Mtx2 Muc1 Muc20 Muc4 Mvb12b Mvp Mxi1 Myb Mybl1 Mybpc2 Mycbp2 Myef2 Myg1 Myh10 Myh15 Myl12a Myl12b Mylk4 Myo10
Myo18b Myo19 Myo1a Myo1b Myo5b Myo5c Myo6 Myo7a Myo7b Myocd Myom2 Myom3 N4bp1 Naa15 Naa16 Naa25 Naa30 Naa35 Naaa Nab1 Nabp2 Naca Nadk Nadsyn1 Nalf1
Nanp Napb Naprt Nars1 Nars2 Nasp Nat10 Nat8 Nav2 Naxe Nbas Nbeal1 Nbr1 Ncbp1 Ncf1 Ncf2 Nckap1 Ncoa1 Ncoa6 Ncoa7 Ncor2 Ncstn Ndc1 Ndor1 Ndrg1
Ndrg2 Ndufa1 Ndufa10 Ndufaf6 Ndufaf7 Ndufb5 Ndufc1 Ndufs1 Ndufs2 Ndufs6 Ndufv2 Necab2 Nectin2 Nedd4 Nedd4l Nedd9 Neil1 Nek11 Nek3 Nek4 Nek6 Nek9 Nelfb Nell2 Neo1
Nexn Nfasc Nfatc4 Nfe2l3 Nfkbib Nfkbie Nfkbiz Nfx1 Nhlrc2 Nhp2 Nhsl3 Niban2 Nid1 Ninl Nipbl Nipsnap1 Nisch Nle1 Nlk Nln Nlrp3 Nlrx1 Nmd3 Nme7 Nmnat2
Nmrk1 Nob1 Noc2l Noc3l Noc4l Noct Nol10 Nol11 Nol4 Nol6 Nol7 Nol8 Nol9 Nom1 Nomo1 Nop53 Nop56 Nop58 Nos1 Nos1ap Notch2 Noxa1 Npc1l1 Npepps Nphp4
Nphs2 Nploc4 Npm1 Nprl3 Nr1d2 Nr1h3 Nr1i3 Nr2c1 Nr3c1 Nr4a2 Nrbp1 Nrdc Nrde2 Nrg2 Nrn1 Nrxn3 Nsa2 Nsd1 Nsd2 Nsfl1c Nsg2 Nsl1 Nsmaf Nsmce2 Nsmce4a
Nsun2 Nsun3 Nsun4 Nsun5 Nt5c Nt5c3b Nt5dc2 Ntaq1 Ntn4 Nuak2 Nucb2 Nucks1 Nucleolin Nudcd1 Nudt16 Nudt7 Nufip2 Nuggc Numa1 Nup107 Nup133 Nup153 Nup160 Nup188 Nup210
Nup214 Nup35 Nup37 Nup43 Nup85 Nup88 Nup98 Nupr1 Nvl Nwd1 Nxpe2 Oard1 Oas3 Oasl Obscn Oca2 Ociad2 Ocln Ocrl Odad2 Odf2 Odf2l Ofd1 Ogfod3 Ogg1
Ogt Ola1 Opa1 Oplah Optn Or2l13 Orc2 Orc4 Orc5 Orc6 Orm1 Osbp Osbpl1a Osbpl3 Osbpl5 Osbpl6 Osbpl9 Oser1 Osmr Otud4 Otud7b Oxnad1 Oxr1 Oxsr1 P2rx4
Pa2g4 Pabpc1 Pacrg Pacrgl Pag1 Pah Paip1 Pak1 Pak1ip1 Pak2 Pak4 Palmd Pals2 Pank3 Panx3 Paox Papss2 Paqr6 Pard3 Pard3b Parg Parn Parp10 Parp14 Parp2
Parp3 Parp4 Parp8 Patj Patl1 Pax5 Paxbp1 Pbdc1 Pbrm1 Pbx1 Pbx2 Pbx4 Pbxip1 Pcca Pccb Pcdh11x Pcdh15 Pclo Pcm1 Pcmtd1 Pcnt Pcnx1 Pcnx2 Pcnx3 Pcnx4
Pcolce Pcolce2 Pcp4l1 Pcsk5 Pcsk9 Pcyt1b Pdcd11 Pdcd6ip Pdcd7 Pdcl Pdcl3 Pde11a Pde3a Pde3b Pde4a Pde4d Pde4dip Pde6a Pde7a Pde8a Pdgfra Pdia5 Pdk3 Pdlim5 Pdpr
Pdrg1 Pds5a Pds5b Pdxdc1 Pdzd2 Pdzd7 Pear1 Pecr Pepd Per2 Per3 Pes1 Pex14 Pex5l Pex7 Pfdn1 Pfdn2 Pfdn5 Pfdn6 Pfkfb1 Pfkfb2 Pfkl Pfkp Pgam1 Pgap2
Pgap6 Pglyrp1 Pglyrp2 Pgm1 Pgm3 Pgs1 Phactr2 Phactr4 Phaf1 Phax Phc2 Phf10 Phf12 Phf14 Phf19 Phf20 Phf3 Phf7 Phldb3 Phtf2 Phyhd1 Pi16 Pi4k2b Pi4ka Pibf1
Pick1 Piezo1 Piezo2 Pigk Pigr Pigs Pigx Pik3c2a Pik3c2b Pik3c2g Pik3r4 Pikfyve Pilral1 Pim3 Pip4k2a Pip4k2b Pip5k1a Pip5k1c Pisd Pitpnc1 Pitpnm1 Pitpnm2 Pja2 Pkd1 Pkd1l2
Pkd1l3 Pkhd1l1 Pkn1 Pkn3 Pla1a Pla2g4a Pla2g6 Pla2g7 Plaat3 Plac9 Plaur Plcb3 Plcd3 Plcxd1 Plcz1 Pld5 Plekha1 Plekha5 Plekha6 Plekha7 Plekha8 Plekhm2 Plekhm3 Plekhs1 Plk3
Plpp1 Plrg1 Pls1 Pls3 Pltp Plxna2 Plxnb2 Plxnd1 Pmm1 Pmp2 Pms2 Pmvk Pnisr Pnn Pnpla1 Pnpla7 Poc5 Podn Podxl2 Pofut4 Pogz Pold2 Pole2 Poli Poll
Poln Polq Polr1c Polr2b Polr2g Polr2i Polr2j Polr3b Polr3c Polr3e Polr3f Polr3g Polr3gl Polrmt Pom121 Pomp Pop1 Pop4 Potefam1l1 Pou2f1 Pou2f2 Pou5f1 Ppard Ppargc1a Ppargc1b
Ppfia2 Ppfibp1 Ppfibp2 Pphln1 Ppid Ppie Ppif Ppig Ppih Ppip5k2 Ppl Ppm1d Ppp1r12a Ppp1r12b Ppp1r13b Ppp1r16a Ppp1r1c Ppp1r42 Ppp2r1a Ppp2r1b Ppp2r3b Ppp2r3c Ppp2r5d Ppp3cb Ppp3r1
Ppp4r3a Ppp4r3b Ppp6c Ppp6r1 Ppp6r2 Ppp6r3 Pradc1 Prag1 Prcc Prcp Prdm2 Prdm9 Prdx5 Preb Prg4 Prim2 Prkacb Prkar1a Prkar1b Prkcd Prkci Prkd2 Prkg1 Prkx Prmt1
Prmt2 Prmt5 Prmt7 Prodh2 Prom2 Pros1 Prpf3 Prpf38a Prpf39 Prpf40a Prpf40b Prpf4b Prr14l Prrc1 Prrc2a Prrc2b Prrc2c Prss12 Prss23 Prune2 Prxl2b Psd Psd3 Psd4 Psen2
Psma5 Psma7 Psmb2 Psmb3 Psmb4 Psmb9 Psmc5 Psmd13 Psmd4 Psmd6 Psmd9 Psme2 Psmf1 Psmg1 Pspc1 Psph Pstpip2 Ptbp2 Ptchd4 Ptdss1 Ptdss2 Ptger3 Ptges2 Ptgfrn Ptgr1
Ptp4a2 Ptpn1 Ptpn11 Ptpn14 Ptpn21 Ptpn23 Ptpn4 Ptpn6 Ptpn9 Ptpra Ptprd Ptprh Ptprj Ptprk Ptprm Ptprn Ptprn2 Ptprs Ptprt Ptpru Ptrhd1 Puf60 Pum2 Pum3 Pus10
Pus7 Pus7l Pusl1 Pvalb Pwp2 Pwwp2a Pwwp3a Pxdc1 Pxk Pxmp2 Pxn Pycr3 Pygb Qdpr Qki Qng1 Qpct Qrich2 Qrsl1 Qser1 Qsox1 Qtrt2 R3hcc1l R3hdm1 Rab11fip1
Rab11fip2 Rab11fip4 Rab12 Rab13 Rab14 Rab18 Rab1a Rab21 Rab2a Rab3c Rab3gap1 Rab4a Rab5c Rab7a Rabep1 Rabepk Rabgap1l Rabggtb Rabl3 Rac3 Rack1 Rad17 Rad18 Rad51ap1 Rad54b
Rad9b Rai1 Rai14 Ralb Ralgapa1 Ralgapa2 Ralgapb Ralgps2 Ralyl Ran Ranbp17 Ranbp2 Ranbp6 Rap1gap Rapgef2 Rapgef3 Rapgef5 Rapsn Rarres1 Rarres2 Rars1 Rars2 Rasa3 Rasal2 Rasd1
Rasgrf1 Rasgrf2 Rassf1 Rassf4 Raver1 Rbbp4 Rbbp5 Rbbp6 Rbbp8 Rbbp9 Rbl1 Rbl2 Rbm15 Rbm18 Rbm19 Rbm25 Rbm28 Rbm34 Rbm45 Rbm5 Rbm8a Rbms3 Rbmx Rbpj Rc3h1
Rc3h2 Rcan3 Rcc1l Rce1 Rchy1 Rcor3 Rdh16 Rdh8 Reck Recql4 Recql5 Reep1 Reep4 Reg4 Rel Rela Relch Relt Renbp Reps1 Rer1 Rergl Retsat Rev1 Rev3l
Rexo5 Rfc5 Rfpl4a Rft1 Rfwd3 Rfx5 RGD1311745 Rgp1 Rgs2 Rgs22 Rgs3 Rgs7 Rgsl1 Rhbdd2 Rhbdd3 Rhbdf1 Rhbdl1 Rhbdl3 Rhbg Rhd Rhoa Rhobtb3 Rhoc Rhpn1 Rhpn2
Ric1 Ric3 Rida Rif1 Rimkla Rims2 Rin2 Riok1 Riok2 Riox2 Ripk1 Ripk2 Ripor1 Ripor3 Rmdn1 Rmnd1 Rmnd5a Rnasel Rnaset2 Rnf10 Rnf111 Rnf115 Rnf121 Rnf123 Rnf125
Rnf13 Rnf130 Rnf14 Rnf145 Rnf167 Rnf168 Rnf17 Rnf180 Rnf185 Rnf19b Rnf2 Rnf20 Rnf214 Rnf24 Rnf25 Rnf32 Rnf38 Rnf39 Rnf7 Rnf8 Rnft2 Rngtt Rnpep Rnpepl1 Ro60
Rorc Rp9 Rpa2 Rpa3 Rpap3 Rpe Rpf1 Rpgrip1 Rpl12 Rpl22 Rpl24 Rpl26l1 Rpl4 Rpl41 Rpl6 Rpl7 Rpl8 Rplp2 Rpp30 Rprd2 Rps14 Rps16 Rps2 Rps20 Rps23
Rps27a Rps6ka1 Rps6ka4 Rps6kb1 Rps6kb2 Rps6kc1 Rps8 Rps9 Rptor Rpusd3 Rrbp1 Rrp1 Rrp12 Rrp15 Rrp1b Rrp36 Rrp9 Rsbn1l Rsf1 Rsph10b Rsph9 Rsrc2 RT1-CE16 RT1-CE5 RT1-Db1
RT1-DMa RT1-M3-1 Rtca Rtn3 Rtn4 Rtn4ip1 Rtraf Rufy2 Rufy3 Rundc1 Rusc1 Rusf1 Ruvbl1 Rwdd3 Rxylt1 Ryk S100a14 Sack1a Safb2 Samd12 Samd4b Samd7 Sanbr Sap130 Sap18
Sap30bp Sapcd2 Sars1 Sart3 Sash1 Satb1 Satb2 Saxo4 Sbf1 Sbno1 Scaf4 Scaf8 Scamp1 Scamp3 Scamp4 Scaper Sccpdh Scfd1 Scfd2 Sclt1 Scmh1 Scml1 Scml4 Scn3a Scn7a
Scpep1 Scrib Scrn3 Scube1 Scyl1 Scyl3 Sdc3 Sdccag8 Sdha Sdhb Sdhc Sdk1 Sec13 Sec14l1 Sec14l2 Sec14l4 Sec16a Sec22c Sec23a Sec23ip Sec24b Sec31a Sec61a1 Sec61g Sec63
Secisbp2l Sectm1a Sel1l Selenbp1 Selenof Selenon Selenop Sell Sema4a Sema5a Sema6a Sema6c Senp6 Septin14 Septin6 Septin7 Serbp1 Sergef Serinc1 Serinc2 Serinc5 Serp1 Serpina10 Serpina9 Serpinb1a
Serpinb6a Serpine2 Serpinf2 Set Setd2 Setd4 Setd5 Setdb1 Sf3a1 Sf3a2 Sf3a3 Sf3b2 Sf3b3 Sfi1 Sfpq Sfswap Sft2d2 Sfxn4 Sfxn5 Sgca Sgk1 Sgo2 Sgpp1 Sgsm1 Sgsm3
Sgta Sgtb Sh2b2 Sh2d4a Sh3bp2 Sh3bp5l Sh3d19 Sh3glb2 Sh3tc1 Sh3yl1 Sharpin Shc3 She Shisa4 Shisa5 Shkbp1 Shmt2 Shoc2 Shprh Shq1 Shroom1 Shtn1 Sidt1 Siglec1 Siglece
Sin3b Sipa1l2 Sipa1l3 Sirpa Sirt3 Sirt4 Six6os1 Skic3 Skp1 Slain2 Slamf7 Slamf8 Slamf9 Slc11a2 Slc12a2 Slc12a4 Slc12a7 Slc12a8 Slc12a9 Slc15a2 Slc16a10 Slc16a14 Slc17a1 Slc17a2 Slc17a8
Slc17a9 Slc18b1 Slc19a3 Slc1a2 Slc1a6 Slc22a18 Slc22a23 Slc22a25 Slc22a3 Slc23a1 Slc23a3 Slc24a4 Slc25a15 Slc25a16 Slc25a23 Slc25a32 Slc25a33 Slc25a46 Slc26a7 Slc26a8 Slc27a3 Slc27a4 Slc28a3 Slc29a2 Slc29a3
Slc29a4 Slc2a3 Slc2a4rg Slc2a8 Slc30a10 Slc30a5 Slc30a6 Slc30a9 Slc31a1 Slc33a2 Slc34a1 Slc35b1 Slc35b3 Slc35f2 Slc35f3 Slc35f5 Slc36a4 Slc37a2 Slc37a3 Slc38a2 Slc38a5 Slc38a6 Slc39a11 Slc39a13 Slc39a4
Slc39a5 Slc39a8 Slc43a1 Slc43a2 Slc44a3 Slc44a5 Slc45a1 Slc47a1 Slc47a2 Slc48a1 Slc4a10 Slc4a4 Slc4a7 Slc4a9 Slc52a2 Slc5a10 Slc5a9 Slc60a1 Slc66a1 Slc66a2 Slc6a12 Slc6a13 Slc6a9 Slc71a2 Slc7a2
Slc7a6 Slc9a4 Slc9a7 Slc9a8 Slc9b2 Slc9c2 Slco1a4 Slco2b1 Slco4c1 Slf1 Slf2 Slit3 Slk Slmap Sltm Slu7 Smap1 Smap2 Smarca2 Smarce1 Smc2 Smc5 Smchd1 Smg1 Smg5
Smg7 Smim20 Smim24 Smim7 Smoc1 Smox Smpd4 Smpdl3b Smtnl1 Smu1 Smurf2 Smyd2 Smyd3 Snap29 Snap47 Snap91 Snapc2 Snapc3 Snapc4 Sncaip Snd1 Snrpa1 Snrpf Sntb1 Snupn
Snx1 Snx11 Snx13 Snx19 Snx2 Snx21 Snx22 Snx31 Snx4 Snx7 Socs4 Sorbs2 Sorbs3 Sorcs2 Sort1 Sox6 Sp1 Sp100 Spag1 Spag4 Spast Spata18 Spata20 Spata21 Spatc1l
Spats2l Spcs1 Specc1 Spef1 Spef2 Speg Spen Spi1 Spidr Spink14 Spns1 Spns2 Spock3 Spon1 Spp2 Sppl2b Spry3 Spryd3 Spryd7 Spta1 Sptan1 Sptbn1 Sptbn2 Sptbn5 Sptlc3
Spty2d1 Sqor Srm Srms Srp68 Srp9 Srpk1 Srpra Srprb Srrm2 Srsf11 Ssb Ssbp2 Ssh1 Ssh3 Ssr4 Ssrp1 Ssx2ip St13 St3gal1 St3gal3 St7l St8sia4 St8sia5 St8sia6
Stab1 Stag1 Stag2 Stam Stambp Stambpl1 Stap1 Stap2 Stard13 Stard3 Stard3nl Stau1 Stau2 Stim2 Stip1 Stk10 Stk3 Stk31 Stk36 Stox2 Stpg1 Stpg2 Stra8 Stradb Strbp
Strip1 Strip2 Stt3a Stx17 Stx2 Stx7 Stxbp3 Styxl1 Sub1 Suco Sugp1 Sugt1 Sulf1 Sult2a1 Sumf2 Sumo2 Sun1 Supt16h Supt3h Supt5h Supt6h Supv3l1 Susd4 Svep1 Sycp3
Syf2 Syk Sync Syncrip Syne2 Syne3 Synj2 Synpo2l Synrg Syt12 Syt2 Syt3 Sytl3 Sytl4 Syvn1 Szrd1 Szt2 Tacc1 Tacc2 Tacr3 Tada1 Tada2a Taf15 Taf1b Taf1c
Taf1d Taf2 Taf3 Taf4b Taf5l1 Taf6 Tafa4 Tanc2 Tank Taok1 Taok2 Taok3 Tap2 Tapbp Tarbp1 Tarbp2 Tars1 Tas1r1 Tas1r3 Tasor Tasor2 Tasp1 Tatdn3 Tax1bp1 Tbc1d1
Tbc1d14 Tbc1d15 Tbc1d16 Tbc1d2 Tbc1d22a Tbc1d22b Tbc1d23 Tbc1d2b Tbc1d31 Tbc1d32 Tbc1d4 Tbc1d8 Tbc1d9 Tbcd Tbce Tbck Tbk1 Tbl2 Tbl3 Tbrg4 Tbx19 Tbx2 Tbxas1 Tcaf1 Tcaim
Tcea3 Tcf25 Tcf4 Tcf7 Tcf7l1 Tcf7l2 Tcp1 Tcp11 Tctn2 Tctn3 Tdg Tdo2 Tdp1 Tdp2 Tdrd3 Tdrd6 Tdrd7 Tdrkh Tead2 Tead4 Tecpr1 Tecpr2 Tefm Tekt2 Tekt5
Tenm1 Tent2 Tent4a Tent5c Terb1 Terf1 Tesk2 Tex10 Tex9 Tf Tfb1m Tfcp2 Tfeb Tfg Tg Tgfbi Tgfbr3 Tgif1 Tgm2 Tgm4 Tgoln2 Thada Thap3 Thap4 Thoc3
Thop1 Thrap3 Thsd7a Thumpd2 Thyn1 Tie1 Tigit Timeless Timm10b Timm17b Timm21 Timm23 Timp2 Tipin Tjp3 Tk2 Tkfc Tlcd3a Tle1 Tle2 Tle3 Tle4 Tlk1 Tln1 Tln2
Tm2d1 Tm2d2 Tm4sf4 Tm7sf2 Tm9sf2 Tm9sf3 Tma16 Tmbim6 Tmc2 Tmc4 Tmc6 Tmco1 Tmco4 Tmed10 Tmed6 Tmed9 Tmem116 Tmem131 Tmem14c Tmem150a Tmem150b Tmem161a Tmem161b Tmem176a Tmem183a
Tmem184a Tmem184b Tmem185a Tmem19 Tmem192 Tmem218 Tmem222 Tmem232 Tmem242 Tmem245 Tmem258 Tmem33 Tmem40 Tmem45a Tmem50a Tmem50b Tmem54 Tmem62 Tmem63a Tmem63b Tmem65 Tmem71 Tmem87b Tmem91 Tmem94
Tmf1 Tmprss11e Tmprss11f Tmprss9 Tmt1a Tmtc1 Tmx3 Tnc Tnfaip1 Tnfrsf14 Tnfrsf19 Tnfrsf21 Tnfrsf25 Tnip1 Tnip2 Tnk2 Tnks Tnks2 Tnpo1 Tnpo3 Tnrc6b Tns1 Tns3 Togaram2 Tom1
Tomm20 Tomm22 Tomm5 Top1mt Top2b Top3b Top6bl Tor1b Tor3a Tox Tp53i11 Tpcn2 Tpd52l1 Tpr Tpra1 Tprg1l Tra2a Traf1 Traf2 Traf3 Traf6 Trafd1 Trak1 Trak2 Trank1
Trappc10 Trappc12 Trappc13 Trappc3 Trappc6b Trdmt1 Trerf1 Trim2 Trim26 Trim31 Trim35 Trim38 Trim40 Trim41 Trim47 Trim55 Trim58 Trim71 Trio Trip11 Trmt1 Trmt11 Trmt13 Trmt2a Trmt44
Trmt5 Trmt6 Trmt9b Trmu Trpa1 Trpc3 Trpc4ap Trpm4 Trpm7 Trpm8 Trpv1 Trrap Trub1 Trub2 Tsacc Tsen2 Tsga10 Tsnare1 Tspan15 Tspan17 Tspan18 Tspan31 Tspan33 Tspan4 Tspan9
Tsr1 Tsr3 Ttc1 Ttc13 Ttc14 Ttc17 Ttc19 Ttc23 Ttc23l Ttc27 Ttc3 Ttc38 Ttc39a Ttc39c Ttc7a Ttll1 Ttll4 Ttn Ttyh2 Tubb5 Tubgcp3 Tuft1 Tulp3 Tulp4 Tut4
Tvp23b Txk Txn2 Txndc12 Txnl1 Txnrd1 Tyr Tyro3 Tyrobp Tyw3 U2surp Uba6 Ubap2 Ubap2l Ube2b Ube2d1 Ube2d2 Ube2d2b Ube2d3 Ube2e1 Ube2q1 Ube2q2 Ube2w Ube2z Ube3b
Ube3c Ube4a Ube4b Ubl7 Ubn1 Ubqln4 Ubr2 Ubxn1 Ubxn11 Ubxn2b Ubxn8 Uchl3 Uchl5 Uck2 Uevld Ufc1 Ufsp2 Ugdh Uggt2 Ugp2 Ugt2b34l1 Ugt2b7 Uhmk1 Uhrf2 Uimc1
Ulk1 Ulk2 Ulk4 Unc13b Unc45b Unc5a Unc5c Unc5d Unk Upf3a Upf3b Uqcc6 Uqcrb Uqcrc1 Urb1 Urb2 Uri1 Urm1 Urod Usf1 Usf3 Ush2a Uso1 Usp13 Usp16
Usp20 Usp24 Usp25 Usp3 Usp32 Usp33 Usp34 Usp36 Usp38 Usp45 Usp47 Usp48 Usp49 Usp8 Usp9y Utp20 Utrn Uts2b Uvrag Vapa Vars1 Vars2 Vash2 Vasp Vcf1
Vcp Vcpip1 Vdac1 Vdac3 Vezt Vil1 Vipas39 Virma Vmp1 Vpreb3 Vps13a Vps13d Vps18 Vps28 Vps35l Vps36 Vps37a Vps39 Vps4b Vps50 Vps51 Vps53 Vps54 Vps72 Vps8
Vsig10 Vsig8 Vta1 Vwa5a Vwa8 Vwce Wasf1 Washc2c Washc3 Washc4 Wasl Wbp11 Wbp4 Wdcp Wdfy4 Wdr1 Wdr12 Wdr13 Wdr17 Wdr18 Wdr19 Wdr26 Wdr3 Wdr33 Wdr4
Wdr41 Wdr43 Wdr45 Wdr47 Wdr48 Wdr49 Wdr5 Wdr70 Wdr73 Wdr74 Wdr75 Wdr77 Wdr90 Wdsub1 Wif1 Wipi2 Wnk1 Wnk4 Wwc1 Wwc2 Wwp1 Xab2 Xirp2 Xpa Xpnpep3
Xpot Xrcc5 Xrn1 Xrn2 Xtbd1 Xxylt1 Xylb Yae1 Ybx1 Ydjc Yeats4 Yes1 Yipf3 Yipf7 Yju2 Ythdc2 Ywhaq Zan Zbtb17 Zbtb4 Zbtb41 Zbtb43 Zbtb7b Zbtb8os Zc2hc1a
Zc3h12b Zc3h12c Zc3h13 Zc3h15 Zc3h3 Zc3h4 Zcchc10 Zcchc17 Zcchc4 Zdhhc11 Zdhhc15 Zdhhc2 Zdhhc6 Zer1 Zfand1 Zfand2b Zfat Zfc3h1 Zfhx4 Zfp11 Zfp12 Zfp142 Zfp148 Zfp18 Zfp180
Zfp184 Zfp202 Zfp213 Zfp217 Zfp267 Zfp273l-ps1 Zfp276 Zfp316 Zfp317 Zfp324 Zfp326 Zfp330 Zfp34 Zfp341 Zfp35 Zfp37 Zfp397 Zfp407 Zfp410 Zfp438 Zfp445 Zfp496 Zfp512 Zfp518a Zfp582-ps1
Zfp598 Zfp608 Zfp623 Zfp629 Zfp638 Zfp64 Zfp646 Zfp688 Zfp7 Zfp706 Zfp707 Zfp746 Zfp800 Zfp82 Zfp839 Zfp84 Zfpm1 Zfr Zfyve16 Zfyve28 Zfyve9 Zkscan4 Zmat2 Zmiz2 Zmym1
Zmym2 Zmym4 Zmym6 Zmynd8 Znf624l Znf780b Znhit6 Znrd2 Znrf3 Zranb3 Zscan20 Zswim5 Zup1 Zwilch Zyg11a Zyg11b Zyx Zzef1

Genes annotated directly: ISO from ClinVar; ISS from MouseDO (4):
Mcm9 Uaca Sart1 Cdkn1a

Genes annotated directly: ISS from MouseDO (5):
- Sav1 (salvador family WW domain containing protein 1)
- Txnip (thioredoxin interacting protein)
- Plau (plasminogen activator, urokinase)
- Krt18 (keratin 18)
- Nfe2l1 (NFE2 like bZIP transcription factor 1)

Shown not to apply (9):
- Gstt1 : no association, ISO PMID:20672314
- Aldh2 : no association, ISO PMID:10737710
- Gstm1 : no association, ISO PMID:20672314
- Igf2r : no association, ISO PMID:10347113
- Pik3ca : no association, ISO PMID:16331247
- Xrcc1 : no association, ISO PMID:29935355
- Mbl2 : no association, ISO PMID:18221301
- Gpx1 : no association, ISO PMID:25894370
- Tert : no association, ISO PMID:19184104

Further genes annotated to more specific terms (1):
- Prkaca (protein kinase cAMP-activated catalytic subunit alpha)
